Organism: Homo sapiens
Source: miEAA, GO Annotations indirect mature

microRNAs (4):
hsa-miR-132-3p, hsa-miR-335-5p, hsa-miR-488-5p, hsa-miR-488-3p

microRNA set: carbon tetrachloride metabolic process (GO:0018885)
